Disease: congenital myasthenic syndrome 6
Species: Drosophila melanogaster
Database: Alliance of Genome Resources disease annotations
Description: A congenital myasthenic syndrome characterized by autosomal recessive inheritance of a presynaptic defect resulting in onset of muscle weakeness in infancy or early childhood and a tendency to have sudden apneic episodes that has material basis in homozygous or compound heterozygous mutation in the CHAT gene on chromosome 10q.
Identifier: DOID:0110671
Synonyms: CHAT-related condition; CMS1A2; CMS6; CMSEA; CMS Ia2; congenital myasthenic syndrome 6, presynaptic
Parent terms: is a autosomal recessive disease; is a congenital myasthenic syndrome; is a myasthenia gravis; is a Apnea
Evidence codes: IEA electronic annotation

Associated genes (1):
- ChAT (Choline acetyltransferase): implicated via orthology, IEA based on CHAT (Hsa); IEA based on CHAT (Hsa), Chat (Mmu)
